Organism: Homo sapiens
Source: Probes & Drugs

Targets (12):
- SCD5 (stearoyl-CoA desaturase 5): biochemical pActivity 5.15
- RORC (RAR related orphan receptor C): biochemical pActivity 4.45
- ALOX15 (arachidonate 15-lipoxygenase): biochemical pActivity 5.0
- ALDH1A1 (aldehyde dehydrogenase 1 family member A1): biochemical pActivity 4.5
- NPSR1 (neuropeptide S receptor 1): biochemical pActivity 4.9
- POLB (DNA polymerase beta): biochemical pActivity 4.35
- FFP: biochemical pActivity 4.35
- FTL (ferritin light chain): biochemical pActivity 4.45
- LMNA (lamin A/C): biochemical pActivity 4.95
- CASP7 (caspase 7): biochemical pActivity 4.4
- TGR: biochemical pActivity 4.35
- HSD17B10 (hydroxysteroid 17-beta dehydrogenase 10): biochemical pActivity 4.6

Compound: PD231908
